# neuron projection retraction

Organism: Rattus norvegicus
Source: Gene Ontology annotations
Aspect: biological process
Evidence codes: IEA electronic annotation; IMP mutant phenotype; ISO sequence orthology

The organization process which results in the disassembly (either partial or complete) of constituent parts of a neuron projection. A neuron projection is a prolongation or process extending from a nerve cell, e.g. an axon or dendrite.

Genes annotated directly (5):
- Adcy10 (adenylate cyclase 10): involved in, IMP PMID:22649251
- Ctnnd2 (catenin delta 2): involved in, IMP PMID:32554807
- Diaph1 (diaphanous-related formin 1): acts upstream of or within, ISO
- Diaph2 (diaphanous-related formin 2): acts upstream of or within, ISO
- Ephb2 (Eph receptor B2): involved in, IEA; ISO

Identifier: GO:0106028
Synonyms: neuron projection disassembly
Parent terms: is a neuron projection organization
